glycerophosphocholine phosphodiesterase activity
Schizosaccharomyces pombe, Gene Ontology annotations

Catalysis of the reaction: H2O + L-1-glycero-3-phosphocholine = glycerol-3-phosphate + choline.

Identifier: GO:0047389
Parent terms: is a phosphoric diester hydrolase activity
Aspect: molecular function
Evidence codes: IBA biological aspect of ancestor; IEA electronic annotation; ISS sequence or structural similarity

Genes annotated directly (1):
- gde1 (glycerophosphoryl diester phosphodiesterase Gde1): enables, IEA; ISS; IBA
